Organism: Danio rerio
Source: FishEnrichr library Phenotype GeneRIF Predicted zscore
Set type: genes predicted for the term from their co-expression with genes already linked to it

Genes (84):
ascl1a, ascl1b, bhlhe22, cacna1aa, ccn2a, cdh2, cdkn1ca, cdon, col2a1a, col4a5, col4a6, col9a1b, cyp26b1, dbx1b, dla, dld, egf, en2a, entpd5a, epha4a, evx2, ewsr1a, fabp7a, fezf2, foxe3,
fus, fzd7a, fzd8a, gap43, gbx2, gli2a, gsk3ba, her12, her8a, hmx1, ihhb, irx4a, isl2a, lfng, lhx5, lmx1ba, mab21l1, meis1b, mespbb, mgp, mkxa, nanos1, neurog1, ngs, nkx6-1,
nkx6-2, nog1, notch3, nr2e1, nr2f1a, nr2f2, ntn1b, olig4, otpa, otpb, otx2b, pax6a, pax6b, pitx3, pou3f2b, prdm12b, rasl11b, rax, s1pr1, sfrp5, shhb, six3b, six6b, six7, slc1a2b,
sox2, sparc, tbx2a, tfap2a, tnnt3a, tox, vsx1, vsx2, wnt2

Gene set: zona limitans intrathalamica
